Gene list: Cellulitis and abscess of fingers/toes
Species: Homo sapiens
Database: Enrichr library PheWeb 2019
Set type: genes mapped to variants associated with a trait
Resource: http://pheweb.sph.umich.edu/

Genes (14):
CDH8 CYTH4 DAB2 DMRT2 FBXO32 IGSF5 JAKMIP1 MACO1 MAFB NEFM NUP50 PTPRD TMEM132C ZFYVE28
